GO term: cellular response to dopamine
Species: Gallus gallus
Database: Gene Ontology annotations
Description: Any process that results in a change in state or activity of a cell (in terms of movement, secretion, enzyme production, gene expression, etc.) as a result of a dopamine stimulus.
Identifier: GO:1903351
Parent terms: is a cellular response to catecholamine stimulus; is a response to dopamine
Child terms with annotated genes: serotonin receptor signaling pathway (4); G protein-coupled dopamine receptor signaling pathway (12)
Aspect: biological process
Evidence codes: IEA electronic annotation; ISS sequence or structural similarity

Genes annotated directly (2):
- LRRK2 (leucine rich repeat kinase 2): involved in, IEA
- TGM2 (transglutaminase 2): involved in, IEA; ISS

Further genes annotated to more specific terms (15):
A0A8V0Y409, ADCY6, DRD1, DRD2, DRD3, DRD4, GNA14, GNAI1, GNAL, GNB5, HTR3A, HTR4, HTR6, RGS9, SLC1A1
